Organism: Xenopus laevis
Source: Gene Ontology annotations
Aspect: biological process
Evidence codes: IEA electronic annotation

Genes annotated directly: acts upstream of or within, IEA (5):
tbcb.L, tbcd.L, tbcb.S, tbca.S, tbca.L

Further genes annotated to more specific terms (2):
tbcc.L tbce.L

GO term: tubulin complex assembly
The aggregation and bonding together of alpha- and beta-tubulin to form a tubulin heterodimer.
Identifier: GO:0007021
Synonyms: tubulin assembly
Parent terms: is a protein-containing complex assembly
Child terms with annotated genes: post-chaperonin tubulin folding pathway (7)
